Organism: Danio rerio
Source: ZFIN single-gene phenotypes, by affected structure or process
Aspect: zebrafish anatomy

Genes whose perturbation gives this phenotype (4):
- mib1 (MIB E3 ubiquitin protein ligase 1): (increased length) mib1<ta52b/ta52b> ZDB-PUB-100726-2
- chrd (chordin): (decreased size) chrd<tm84/tm84> ZDB-PUB-970210-8; (decreased size) chrd<tt250/tt250> ZDB-PUB-970210-8
- dld (deltaD): (increased length) dld<tr233/tr233> ZDB-PUB-100726-2
- dlc (deltaC): (somite border amorphous) dlc<tm98/tm98> ZDB-PUB-120702-50

Phenotype: somite 5
Undifferentiated mesodermal component of early trunk segment 5 or metamere, derived from paraxial mesoderm; forms the myotome, sclerotome and perhaps dermatome.
Identifier: ZFA:0000073
Parent terms: is a somite
